# movement disease

Organism: Homo sapiens
Source: Rat Genome Database disease ontology annotations
Further genes annotated only to more specific terms: 1306
Evidence codes: EXP inferred from experiment; IAGP association of genotype and phenotype; ISO sequence orthology; ISS sequence or structural similarity

A brain disease that is characterized by a clinical syndrome of either hyperkinetic movement or hyperkinetic movement unrelated to weakness or spasticity.

Genes annotated directly (210):
- GNAO1: IAGP from ClinVar PMID:25741868
- ALDH7A1: IAGP from ClinVar PMID:16491085
- KIF1A: IAGP from ClinVar PMID:25741868
- CHD3 (chromodomain helicase DNA binding protein 3): IAGP from ClinVar PMID:22495309
- AGK: IAGP from ClinVar PMID:28492532
- GPHN (gephyrin): IAGP from ClinVar PMID:28492532
- DHDDS: IAGP from ClinVar PMID:28492532
- ARID1A: IAGP from ClinVar PMID:25741868
- MICU1: EXP from CTD PMID:24336167; IAGP from ClinVar PMID:25741868
- GUCY2D: IAGP from ClinVar PMID:10951519
- ESRRG: IAGP from ClinVar PMID:25741868
- CASK (calcium/calmodulin dependent serine protein kinase): IAGP from ClinVar; IAGP from ClinVar PMID:25741868
- AARS1: IAGP from ClinVar PMID:25741868
- SCN11A: IAGP from ClinVar PMID:25741868; IAGP from ClinVar PMID:28492532
- PLEC: IAGP from ClinVar PMID:25741868
- PMP22: IAGP from ClinVar PMID:26467025
- PYROXD1: IAGP from ClinVar PMID:28492532
- ADCY5: IAGP from ClinVar PMID:11310626
- FBN2: IAGP from ClinVar PMID:24033266; IAGP from ClinVar PMID:28492532
- MED12: IAGP from ClinVar PMID:25741868; IAGP from ClinVar PMID:28492532
- CRH: EXP from CTD PMID:21618986
- CP: IAGP from ClinVar PMID:16629161
- MPO: IAGP from ClinVar PMID:15108282
- TNFRSF13B: IAGP from ClinVar PMID:17697196
- TBC1D24: IAGP from ClinVar PMID:25741868; IAGP from ClinVar PMID:32581362
- ACHE: EXP from CTD PMID:19628251
- CHD5: IAGP from ClinVar PMID:25741868
- FOLR1: EXP from CTD PMID:19732866
- ZNF335: IAGP from ClinVar PMID:19131338
- SLC2A10: IAGP from ClinVar PMID:17935213
- IFIH1: IAGP from ClinVar PMID:24686847
- SCNN1B: IAGP from ClinVar PMID:25741868
- ITPR1 (inositol 1,4,5-trisphosphate receptor type 1): IAGP from ClinVar PMID:10664581; IAGP from ClinVar PMID:25741868
- MT-ND1: IAGP from ClinVar PMID:25741868
- SCN1A: EXP from CTD PMID:12907273
- ZMYND11: IAGP from ClinVar PMID:25217958
- PIK3CD: IAGP from ClinVar PMID:25741868; IAGP from ClinVar PMID:28492532
- WDR45: IAGP from ClinVar PMID:23176820
- POLR3A: IAGP from ClinVar PMID:21855841
- TSEN2: EXP from CTD PMID:18711368
- ATP2B3 (ATPase plasma membrane Ca2+ transporting 3): IAGP from ClinVar PMID:25741868
- DOK7: IAGP from ClinVar PMID:16917026
- SCN4A: IAGP from ClinVar PMID:1310898
- CLPB: IAGP from ClinVar PMID:16199547
- FOSB: EXP from CTD PMID:10600402
- SQSTM1: IAGP from ClinVar; IAGP from ClinVar PMID:24042580
- GTPBP3 (GTP binding protein 3, mitochondrial): IAGP from ClinVar PMID:25741868
- CACNA1A: IAGP from ClinVar PMID:25741868; IAGP from ClinVar PMID:28492532
- COL3A1: IAGP from ClinVar PMID:25741868
- ARC: EXP from CTD PMID:20298714
- COL5A1: IAGP from ClinVar PMID:28492532
- CACNA1H (calcium voltage-gated channel subunit alpha1 H): IAGP from ClinVar PMID:15048902
- HTT: EXP from CTD PMID:20929960
- DYNC1H1 (dynein cytoplasmic 1 heavy chain 1): IAGP from ClinVar PMID:25741868
- ACADM: IAGP from ClinVar PMID:20434380
- ACD: IAGP from ClinVar PMID:28492532
- OTC: IAGP from ClinVar PMID:25433810
- VRK1: IAGP from ClinVar PMID:19646678
- RSPH4A: IAGP from ClinVar PMID:16199547
- SPATA7: IAGP from ClinVar PMID:25741868
- SPG11: IAGP from ClinVar PMID:18079167; IAGP from ClinVar PMID:19105190; IAGP from ClinVar PMID:25741868; 1 more
- MT-CO1: IAGP from ClinVar PMID:15647368
- KIT: IAGP from ClinVar PMID:25741868
- MSL3: IAGP from ClinVar PMID:25741868
- LZTS1: IAGP from ClinVar PMID:28492532
- CSGALNACT1: IAGP from ClinVar PMID:28492532
- GABRB2: IAGP from ClinVar PMID:25741868
- CITED2: IAGP from ClinVar PMID:25741868
- PRKAR1A: IAGP from ClinVar PMID:21651393
- CNTNAP2: IAGP from ClinVar PMID:28492532
- PTS: IAGP from ClinVar PMID:17576681
- COQ8A: IAGP from ClinVar PMID:22036850
- CUBN: IAGP from ClinVar PMID:25741868
- TMEM67: IAGP from ClinVar PMID:17397051
- CTNNB1: IAGP from ClinVar PMID:25741868
- TUBB3: IAGP from ClinVar PMID:25741868
- CLN5: IAGP from ClinVar PMID:18414213
- IGHMBP2 (immunoglobulin mu DNA binding protein 2): IAGP from ClinVar PMID:28492532
- RMND1: IAGP from ClinVar PMID:25741868
- GBA1: IAGP from ClinVar PMID:10079102
- IGF1: EXP from CTD PMID:33035625
- SNX14: IAGP from ClinVar PMID:28492532
- GAMT: IAGP from ClinVar PMID:24415674
- MT1X: ISO from CTD PMID:16216453
- NOTCH1: IAGP from ClinVar PMID:18593716
- SPG7: IAGP from ClinVar PMID:16534102; IAGP from ClinVar PMID:21623769
- DNMT3A: IAGP from ClinVar PMID:25741868
- NDUFS4: IAGP from ClinVar PMID:28492532
- FBN1: IAGP from ClinVar PMID:25741868
- COL1A2: IAGP from ClinVar PMID:11288717; IAGP from ClinVar PMID:25741868
- SLC6A1 (solute carrier family 6 member 1): IAGP from ClinVar PMID:22495306; IAGP from ClinVar PMID:25741868; IAGP from ClinVar PMID:25865495; 1 more
- MFN2: IAGP from ClinVar PMID:28492532
- DLAT: IAGP from ClinVar PMID:28492532
- DRD2: EXP from CTD PMID:6858777; IAGP PMID:10220438
- UNC80: IAGP from ClinVar PMID:16199547
- SYNCRIP: IAGP from ClinVar PMID:25741868
- COL12A1: IAGP from ClinVar PMID:25741868
- SUGCT: IAGP from ClinVar PMID:18925613
- TRIOBP: IAGP from ClinVar PMID:24033266
- AFG2A (AAA ATPase AFG2A): IAGP from ClinVar PMID:25741868
- SYT1: IAGP from ClinVar PMID:25741868
- MT-TL2 (mitochondrially encoded tRNA leucine 2 (CUN)): IAGP from ClinVar PMID:21882289
- PMS2: IAGP from ClinVar PMID:28492532
- SLC2A1: IAGP from ClinVar PMID:21555602; IAGP from ClinVar PMID:25741868
- MAP2K2: IAGP from ClinVar PMID:24033266
- PAH: IAGP from ClinVar PMID:10394930
- SMARCE1: IAGP from ClinVar PMID:28492532
- TPP1: IAGP from ClinVar PMID:28492532
- CAMK2B: IAGP from ClinVar PMID:25741868
- YARS2: IAGP from ClinVar PMID:25741868
- HEXA (hexosaminidase subunit alpha): IAGP from ClinVar PMID:12108829
- TSEN34: EXP from CTD PMID:18711368
- GSTM1: susceptibility, IAGP PMID:16160620
- MED13: IAGP from ClinVar PMID:25741868
- IL12RB1: IAGP from ClinVar PMID:28492532
- FIG4: IAGP from ClinVar PMID:28492532
- CACNA1D: IAGP from ClinVar PMID:26680202
- CAMSAP1: IAGP from ClinVar PMID:25741868
- CHIT1: IAGP from ClinVar PMID:25741868
- VPS13A: IAGP from ClinVar PMID:25741868
- ATRX: IAGP from ClinVar PMID:25741868
- SLC19A2: IAGP from ClinVar PMID:25741868
- UTS2: EXP from CTD PMID:16160878
- BICD2: IAGP from ClinVar PMID:28492532
- PDYN: EXP from CTD PMID:20298714
- BLM: IAGP from ClinVar PMID:25741868
- GAA: IAGP from ClinVar PMID:11071489
- CNR1: EXP from CTD PMID:10802025
- TCAP: IAGP from ClinVar PMID:23861362
- NRAS: IAGP from ClinVar PMID:25741868
- STK11: IAGP from ClinVar PMID:25741868
- TLK2: IAGP from ClinVar PMID:28492532
- WAC: IAGP from ClinVar PMID:25741868
- MYLK: IAGP from ClinVar PMID:25741868
- NF1 (neurofibromin 1): IAGP from ClinVar PMID:10678181
- DMD: IAGP from ClinVar PMID:25741868
- MARS1: IAGP from ClinVar PMID:25741868
- MYT1L: IAGP from ClinVar PMID:25741868
- EIF2AK2: IAGP from ClinVar PMID:25741868
- LRSAM1: IAGP from ClinVar PMID:25741868
- ETFDH (electron transfer flavoprotein dehydrogenase): IAGP from ClinVar PMID:16510302
- LIAS: IAGP from ClinVar PMID:25741868
- TTC21B: IAGP from ClinVar PMID:21258341
- HBB: IAGP from ClinVar PMID:1353069
- NLRP3: IAGP from ClinVar PMID:11687797
- TET3: IAGP from ClinVar PMID:25741868; IAGP from ClinVar PMID:31928709
- ACSL4 (acyl-CoA synthetase long chain family member 4): IAGP from ClinVar PMID:11889465
- SBDS: IAGP from ClinVar PMID:12496757
- ABCA4: IAGP from ClinVar PMID:11017087
- DRD1: EXP from CTD PMID:6858777
- DRD3: EXP from CTD PMID:12535962
- CLDN5: IAGP from ClinVar PMID:25741868
- TOMM70: IAGP from ClinVar PMID:25741868
- SLC12A2: EXP from CTD PMID:15135928
- ARHGEF15 (Rho guanine nucleotide exchange factor 15): IAGP from ClinVar PMID:28492532
- KCNA2: IAGP from ClinVar PMID:28492532
- KCNQ2: IAGP from ClinVar PMID:16916607
- BMPR1B: IAGP from ClinVar PMID:25741868
- MT2A: ISO from CTD PMID:16216453
- SNAP25 (synaptosome associated protein 25): IAGP from ClinVar PMID:25741868
- BRAF: IAGP from ClinVar PMID:16439621; IAGP from ClinVar PMID:17704260
- NDRG1: IAGP from ClinVar PMID:25741868
- MME: IAGP from ClinVar PMID:25741868
- KBTBD13: IAGP from ClinVar PMID:28492532
- TSEN54 (tRNA splicing endonuclease subunit 54): EXP from CTD PMID:18711368
- GSTP1: severity, IAGP PMID:19051221
- OPA3 (outer mitochondrial membrane lipid metabolism regulator OPA3): IAGP from ClinVar PMID:25741868
- NRG1: EXP from CTD PMID:22226049
- SGCB: IAGP from ClinVar PMID:25741868
- POLG: IAGP from ClinVar; IAGP from ClinVar PMID:14745080; IAGP from ClinVar PMID:25741868
- ARHGEF9: IAGP from ClinVar PMID:28492532
- TRPM3: IAGP from ClinVar PMID:25741868
- GJB2: IAGP from ClinVar PMID:10204859; IAGP from ClinVar PMID:10376574
- DST: IAGP from ClinVar PMID:25741868
- SETD2: IAGP from ClinVar PMID:22495309
- EXT2: IAGP from ClinVar PMID:25741868
- XK (X-linked Kx blood group antigen, Kell and VPS13A binding protein): EXP from CTD PMID:11261514
- SZT2: IAGP from ClinVar PMID:25741868
- CHRNB2: IAGP from ClinVar PMID:26467025; IAGP from ClinVar PMID:28492532
- SPTAN1: IAGP from ClinVar PMID:28492532
- KCNQ3: IAGP from ClinVar PMID:28492532
- STRA6 (signaling receptor and transporter of retinol STRA6): IAGP from ClinVar PMID:19839040
- ATRN: IAGP from ClinVar PMID:28492532
- ADORA2A: EXP from CTD PMID:26526685
- ATP2A1 (ATPase sarcoplasmic/endoplasmic reticulum Ca2+ transporting 1): IAGP from ClinVar PMID:28492532
- EMC1: IAGP from ClinVar PMID:25741868
- OPRM1: EXP from CTD PMID:20298714
- SEPTIN9: IAGP from ClinVar PMID:16186812
- EFNB3 (ephrin B3): ISS from MouseDO
- ATXN7: EXP from CTD PMID:25664129
- CHD2: IAGP from ClinVar; IAGP from ClinVar PMID:25741868
- MIPEP: IAGP from ClinVar PMID:27799064
- SLC39A13: IAGP from ClinVar PMID:28492532
- FOXG1: IAGP from ClinVar PMID:1356269; IAGP from ClinVar PMID:19564653; IAGP from ClinVar PMID:25741868
- PIGT: IAGP from ClinVar PMID:25741868
- SLC12A6: IAGP from ClinVar PMID:28492532
- TCF12: IAGP from ClinVar PMID:23354436
- MCPH1: IAGP from ClinVar PMID:28492532
- PRKCG: IAGP from ClinVar PMID:26467025
- CYP1B1: IAGP from ClinVar PMID:10655546
- STXBP1: IAGP from ClinVar PMID:18414213
- TSC2: IAGP from ClinVar PMID:25741868
- ALDH18A1: IAGP from ClinVar PMID:28492532
- RTN4IP1: IAGP from ClinVar PMID:28492532
- MTFMT: IAGP from ClinVar PMID:25741868
- SMARCA4 (SWI/SNF related BAF chromatin remodeling complex subunit ATPase 4): IAGP from ClinVar PMID:25741868
- UBE3A: IAGP from ClinVar PMID:11748306
- COL4A1: IAGP from ClinVar PMID:17078022
- TMC1: IAGP from ClinVar PMID:24033266
- TNFRSF4: IAGP from ClinVar PMID:28492532

Genes annotated directly: IAGP from ClinVar (36):
CHD8, EFCAB5, MATR3, BCAP31, COG4, DEAF1, AFG3L2, EEF1A2, KDM5B, HSPB1, GALNT2, PDX1, NPRL3, TOE1, TCF4, ZNF469, MYH9, PURA, CDON, HNRNPU, PNPLA3, GABRA6, ASH1L, SMS, MT-ND4,
PDZD4, NFIA, MT-ATP6, SYT12, TTN, MT-CYB, EMILIN1, GALC, RAB3GAP1, TOPORS, GRIN2D

Identifier: DOID:480
Synonyms: Dyskinesia Syndrome; dyskinesia syndromes; Etat Marbre; Movement Disorder; Movement Disorders; Movement Disorder Syndrome
Parent terms: is a central nervous system disease; is a brain disease
Child terms with annotated genes: guanidinoacetate methyltransferase deficiency (1); Parkinsonism (398); congenital mirror movement disorder (4); neurodevelopmental disorder with involuntary movements (2); choreatic disease (209); Stiff-Person syndrome (9); extrapyramidal and movement disease (1); Angelman syndrome (7); tic disorder (21); pantothenate kinase-associated neurodegeneration (5); multiple system atrophy (37); dystonia (282); progressive supranuclear palsy (11); Wilson disease (45); Beta-Ureidopropionase Deficiency (1); FETAL AKINESIA, RESPIRATORY INSUFFICIENCY, MICROCEPHALY, POLYMICROGYRIA, AND DYSMORPHIC FACIES (1); NEURODEVELOPMENTAL DISORDER WITH MICROCEPHALY AND MOVEMENT ABNORMALITIES (1); Dyskinesias (1146)
